# ovarian clear cell carcinoma

Organism: Xenopus laevis
Source: Alliance of Genome Resources disease annotations
Evidence codes: IEA electronic annotation

An ovarian carcinoma that has material basis in cells with clear cytoplasm and glycogen secreting hob nail cells.

Associated genes (2):
- arid1a.L (AT-rich interaction domain 1A L homeolog): implicated via orthology, IEA based on ARID1A (Hsa)
- arid1a.S (AT-rich interaction domain 1A S homeolog): implicated via orthology, IEA based on ARID1A (Hsa)

Identifier: DOID:0050934
Parent terms: is a ovarian carcinoma
